Organism: Homo sapiens
Source: DSigDB
Evidence: PubChem bioassay activity

Targets (8):
- VDR (vitamin D receptor): Potency 22.3872 uM
- PPARG (peroxisome proliferator activated receptor gamma): Ratio Potency (uM) 0.537344 uM; Potency 0.6765 uM
- RXRA (retinoid X receptor alpha): Potency 0.3548 uM
- HSPB1 (heat shock protein family B (small) member 1): Ratio Potency (uM) 0.395293 uM
- NFE2L2 (NFE2 like bZIP transcription factor 2): Ratio Potency (uM) 0.119243 uM; Potency 27.306 uM
- PPARD (peroxisome proliferator activated receptor delta): Potency 0.339 uM
- CYP19A1 (cytochrome P450 family 19 subfamily A member 1): Potency 2.6695 uM
- AR (androgen receptor): Potency 0.4268 uM; Potency 0.8442 uM

Compound: TBTO
